GO term: negative regulation of intrinsic apoptotic signaling pathway
Species: Rattus norvegicus
Database: Gene Ontology annotations
Description: Any process that stops, prevents or reduces the frequency, rate or extent of intrinsic apoptotic signaling pathway.
Identifier: GO:2001243
Synonyms: negative regulation of intrinsic apoptotic pathway; negative regulation of intrinsic apoptotic signalling pathway; negative regulation of mitochondrial-mediated apoptotic pathway
Parent terms: is a negative regulation of intracellular signal transduction; is a negative regulation of apoptotic signaling pathway; is a regulation of intrinsic apoptotic signaling pathway
Regulates: negatively regulates intrinsic apoptotic signaling pathway
Child terms with annotated genes: negative regulation of oxidative stress-induced intrinsic apoptotic signaling pathway (37); negative regulation of intrinsic apoptotic signaling pathway in response to osmotic stress (6); negative regulation of intrinsic apoptotic signaling pathway in response to DNA damage (29); negative regulation of endoplasmic reticulum stress-induced intrinsic apoptotic signaling pathway (22); negative regulation of intrinsic apoptotic signaling pathway by p53 class mediator (24); negative regulation of hypoxia-induced intrinsic apoptotic signaling pathway (8); negative regulation of nitrosative stress-induced intrinsic apoptotic signaling pathway (2)
Aspect: biological process
Evidence codes: IBA biological aspect of ancestor; IDA direct assay; IEA electronic annotation; IGI genetic interaction; IMP mutant phenotype; ISO sequence orthology; ISS sequence or structural similarity

Genes annotated directly (12):
- G2e3 (G2/M-phase specific E3 ubiquitin protein ligase): acts upstream of or within, ISO | involved in, IBA
- Herpud1 (homocysteine inducible ER protein with ubiquitin like domain 1): involved in, IEA; ISO
- Hyou1 (hypoxia up-regulated 1): involved in, IEA
- Mir106a (microRNA 106a): involved in, IDA PMID:26265044
- Mir132 (microRNA 132): involved in, IGI with RNAcentral:URS0000028BB8_10116 (part of negative regulation of cellular response to oxidative stress) PMID:29207094; IGI with RNAcentral:URS00006054DA_10116 (part of negative regulation of cellular response to oxidative stress) PMID:29207094
- Mir17 (microRNA 17): involved in, IDA PMID:26265044
- Noc2l (NOC2-like nucleolar associated transcriptional repressor): involved in, IEA; ISO
- Nol3 (nucleolar protein 3): involved in, IMP PMID:15383280; IBA
- Parl (presenilin associated, rhomboid-like): involved in, ISS; ISO
- Pink1 (PTEN induced kinase 1): involved in, IEA; ISO
- Ppif (peptidylprolyl isomerase F): involved in, ISS; ISO
- Src (SRC proto-oncogene, non-receptor tyrosine kinase): involved in, IBA; ISO

Genes annotated directly: acts upstream of or within, ISO (7):
- Fignl1 (fidgetin-like 1)
- Bcl2l10 (Bcl2-like 10)
- Hells (helicase, lymphoid specific)
- Ivns1abp (influenza virus NS1A binding protein)
- Hdac2 (histone deacetylase 2)
- Hdac1 (histone deacetylase 1)
- Mapk8ip1 (mitogen-activated protein kinase 8 interacting protein 1)

Genes annotated directly: involved in, ISO (10):
Vdac2 Akt1 Bcl2l1 Opa1 Plaur Bcl2 Mmp9 Ddx3x Uri1 Stat3

Further genes annotated to more specific terms (98):
AABR07001519.1, Ackr3, Arhgef2, Armc10, Atad5, Atf4, Bag5, Bcl2l12, Bdkrb2, Bid, Ca3, Ccar2, Cd44, Cd74, Cdkn2d, Cep63, Clu, Cpe, Creb3, Creb3l1, Ctnnb1, Cxcl12, Ddias, Dnaja1, Ell3,
Eno1, Epo, Fbxo7, Fgf2, Fyn, Fzd1, Gata4, Gpx1, Grina, Hif1a, Hspa1a, Hspa1b, Hspb1, Hsph1, Ikbkg, Il10, Kdm1a, Kdm6a, Lrrk2, Map2k1, Mapk7, Marchf7, Mdm2, Mdm4, Mif,
Mir133a1, Mir21, Mir29b-3, Mir29b1, Mir29b2, Muc1, Nfe2l2, Ngf, Nme5, Nono, Park7, Pdx1, Pik3cb, Ppef1, Ppia, Ppial4d, Prkn, Ptger2, Ptgs2, Ptpn1, Pttg1ip, Pycr1, Rack1, Rrm2b, Rrn3,
Selenos, Sfrp2, Sh3glb1, Sirt1, Snai1, Snai2, Sod2, Syvn1, Tmbim6, Tmem161a, Tpt1, Tpt1l2, Tpt1l3, Trap1, Triap1, Trim32, Txndc12, Usp47, Wfs1, Wnt1, Xbp1, Ybx3, Zfp385a
